Phenotype: short bipolar mitotic spindle during anaphase
Species: Schizosaccharomyces pombe
Database: PomBase single-locus phenotype annotations
Description: A spindle phenotype in which the mitotic spindle is shorter than normal during anaphase.
Identifier: FYPO:0007304
Synonyms: decreased mitotic spindle length during anaphase; short mitotic spindle during anaphase; short mitotic spindle during anaphase during vegetative growth; short mitotic spindles during anaphase; short spindle during mitotic anaphase
Parent terms: is a short bipolar mitotic spindle

Genes whose perturbation gives this phenotype (6):
- ase1 (antiparallel microtubule cross-linking factor Ase1): ase1delta (deletion, microscopy) PMID:15689489
- clp1 (Cdc14 family protein phosphatase Clp1): clp1delta (deletion, microscopy) PMID:34080538
- dis1 (TOG/XMAP215 microtubule plus end tracking polymerase Dis1): dis1delta (deletion, microscopy) PMID:34080538
- klp9 (kinesin-6 family microtubule motor protein Klp9): klp9delta (deletion, microscopy) PMID:34080538
- mis4 (adherin Mis4): mis4-242 (amino_acid_mutation, Not assayed or wild type, microscopy) PMID:10398680
- swi6 (heterochromatin (HP1) family chromodomain protein Swi6): swi6delta (deletion, microscopy) PMID:31000521
